Organism: Homo sapiens
Source: miEAA, miRPathDB GO Biological process mature

microRNAs (1):
hsa-miR-128-1-5p

microRNA set: post-anal tail morphogenesis
